Disease: congenital anomalies of kidney and urinary tract syndrome with or without hearing loss, abnormal ears, or developmental delay
Species: Rattus norvegicus
Database: Rat Genome Database disease ontology annotations
Description: A syndrome characterized by variable congenital anomalies of the kidney and urinary tract and variable presentation of ear abnormalities, hearing loss, and global developmental delay that has material basis in heterozygous mutation in the PBX1 gene on chromosome 1q23.3 or deletion of a genomic region that includes the PBX1 gene.
Identifier: DOID:0112359
Synonyms: CAKUTHED
Parent terms: is a autosomal dominant disease; is a urinary system disease; is a syndrome; is a Multiple Abnormalities
Evidence codes: ISO sequence orthology; ISS sequence or structural similarity

Genes annotated directly (2):
- Pbx1 (PBX homeobox 1): ISO from OMIM; ISO from ClinVar PMID:25741868; ISO PMID:29036646; 1 more
- Son (SON DNA and RNA binding protein): ISO PMID:31005274
